Organism: Homo sapiens
Source: Human Phenotype Ontology gene annotations

Genes with this phenotype in their diseases (2):
- SCN3B (sodium voltage-gated channel beta subunit 3): Brugada syndrome 7 (OMIM:613120, 1/3)
- GJA5 (gap junction protein alpha 5): atrial fibrillation, familial, 11 (OMIM:614049, 1/1)

Phenotype: Prolonged P wave
Abnormal increased in the duration of the P wave, which is a marker of delayed inter-atrial conduction.
Identifier: HP:0034308
Parent terms: is a Abnormal P wave
